eukaryotic translation initiation factor 3 complex, eIF3m
Xenopus laevis, Gene Ontology annotations

An eukaryotic translation initiation factor 3 complex that contains the PCI-domain protein eIF3m.

Identifier: GO:0071541
Synonyms: eIF3m-containing eukaryotic translation initiation factor 3 complex
Parent terms: is a eukaryotic translation initiation factor 3 complex
Aspect: cellular component
Evidence codes: IEA electronic annotation

Genes annotated directly (2):
- eif3m.S (eukaryotic translation initiation factor 3 subunit M S homeolog): part of, IEA
- eif3m.L (eukaryotic translation initiation factor 3 subunit M L homeolog): part of, IEA
